Organism: Danio rerio
Source: Gene Ontology annotations
Aspect: biological process
Evidence codes: IBA biological aspect of ancestor

Genes annotated directly (2):
- cdc25b (cell division cycle 25B): involved in, IBA
- cdc25d (cell division cycle 25 homolog d): involved in, IBA

GO term: positive regulation of G2/MI transition of meiotic cell cycle
Any signaling pathway that activates or increases the activity of a cell cycle cyclin-dependent protein kinase to modulate the switch from G2 phase to MI phase of the meiotic cell cycle.
Identifier: GO:0110032
Parent terms: is a regulation of G2/MI transition of meiotic cell cycle; is a positive regulation of meiotic cell cycle phase transition; is a positive regulation of cell cycle G2/M phase transition
Regulates: positively regulates G2/MI transition of meiotic cell cycle
